Organism: Mus musculus
Source: miEAA, miRTarBase mature

microRNAs (6):
- mmu-miR-149-5p
- mmu-miR-17-5p
- mmu-miR-223-3p
- mmu-miR-381-3p
- mmu-miR-539-3p
- mmu-miR-590-3p

microRNA set: F3
